Organism: Danio rerio
Source: Gene Ontology annotations
Aspect: molecular function
Evidence codes: IEA electronic annotation; ISS sequence or structural similarity

Genes annotated directly (4):
- selenbp1: enables, IEA
- selenof (selenoprotein F): enables, ISS
- selenop (selenoprotein P): enables, IEA
- selenop2 (selenoprotein P2): enables, IEA

GO term: selenium binding
Binding to a selenium (Se) ion.
Identifier: GO:0008430
Parent terms: is a small molecule binding
